Organism: Homo sapiens
Source: miEAA, miRWalk GO mature

microRNAs (90):
- hsa-let-7a-5p
- hsa-let-7b-5p
- hsa-let-7c-5p
- hsa-let-7e-5p
- hsa-miR-1-3p
- hsa-miR-103a-3p
- hsa-miR-106b-5p
- hsa-miR-10a-3p
- hsa-miR-10a-5p
- hsa-miR-10b-5p
- hsa-miR-1180-3p
- hsa-miR-122-5p
- hsa-miR-1236-3p
- hsa-miR-124-3p
- hsa-miR-125b-5p
- hsa-miR-1296-5p
- hsa-miR-130b-3p
- hsa-miR-132-3p
- hsa-miR-148b-3p
- hsa-miR-149-5p
- hsa-miR-155-5p
- hsa-miR-15a-5p
- hsa-miR-16-5p
- hsa-miR-17-5p
- hsa-miR-181a-5p
- hsa-miR-183-5p
- hsa-miR-186-5p
- hsa-miR-18a-5p
- hsa-miR-1913
- hsa-miR-192-5p
- hsa-miR-193a-3p
- hsa-miR-193b-3p
- hsa-miR-195-5p
- hsa-miR-196a-5p
- hsa-miR-197-3p
- hsa-miR-19b-3p
- hsa-miR-20a-5p
- hsa-miR-21-5p
- hsa-miR-210-3p
- hsa-miR-215-5p
- hsa-miR-22-3p
- hsa-miR-222-3p
- hsa-miR-23b-3p
- hsa-miR-24-3p
- hsa-miR-26b-5p
- hsa-miR-30a-5p
- hsa-miR-30b-3p
- hsa-miR-30c-2-3p
- hsa-miR-30c-5p
- hsa-miR-30d-5p
- hsa-miR-320a-3p
- hsa-miR-324-3p
- hsa-miR-324-5p
- hsa-miR-326
- hsa-miR-330-3p
- hsa-miR-340-5p
- hsa-miR-342-5p
- hsa-miR-34a-5p
- hsa-miR-34b-5p
- hsa-miR-34c-5p
- hsa-miR-361-5p
- hsa-miR-363-3p
- hsa-miR-374b-5p
- hsa-miR-375-3p
- hsa-miR-376a-3p
- hsa-miR-376a-5p
- hsa-miR-378a-3p
- hsa-miR-421
- hsa-miR-423-3p
- hsa-miR-423-5p
- hsa-miR-455-3p
- hsa-miR-484
- hsa-miR-500a-5p
- hsa-miR-505-3p
- hsa-miR-542-5p
- hsa-miR-590-3p
- hsa-miR-615-3p
- hsa-miR-671-5p
- hsa-miR-7-5p
- hsa-miR-708-5p
- hsa-miR-744-5p
- hsa-miR-760
- hsa-miR-769-5p
- hsa-miR-877-3p
- hsa-miR-877-5p
- hsa-miR-92a-3p
- hsa-miR-92b-3p
- hsa-miR-93-5p
- hsa-miR-935
- hsa-miR-98-5p

microRNA set: GO0006369 termination of rna polymerase ii transcription
